nucleic acid metabolic process
Rattus norvegicus, Gene Ontology annotations

Any cellular metabolic process involving nucleic acids.

Identifier: GO:0090304
Parent terms: is a nucleobase-containing compound metabolic process; is a macromolecule metabolic process
Child terms with annotated genes: DNA metabolic process (657); RNA metabolic process (3602); nucleic acid biosynthetic process (3501); nucleic acid catabolic process (215)
Aspect: biological process
Further genes annotated only to more specific terms: 4168
Evidence codes: ISS sequence or structural similarity

Genes annotated directly (1):
- Dxo (decapping exoribonuclease): involved in, ISS
